Hyperaldosteronism familial type 2
Homo sapiens, Enrichr library Rare Diseases AutoRIF ARCHS4 Predictions

Set type: genes associated with a disease
Resource: https://amp.pharm.mssm.edu/geneshot/

Genes (200):
ABCD1, ACADVL, ACTN4, ADCY6, AGFG2, AGPAT3, AGXT2, AKT1, ALDH4A1, ALDOB, ANAPC2, ANPEP, ANXA11, AOC1, AOX1, APH1A, AQP2, ARFGEF2, ARHGEF10L, ARHGEF11, ARHGEF16, ATN1, ATP1A1, ATRN, BAG6,
BHMT, C1orf115, C4B, C7, CAMTA2, CANT1, CAPN5, CAPNS1, CDC42BPB, CDH16, CDH17, CEP170B, CERS2, CES2, CHMP4B, CLCN7, CLCNKA, CLCNKB, CLMN, CLPTM1, CLRN3, CLUH, CMTM4, COBLL1, CPT1A,
CRYL1, CTNND1, CTSA, CUBN, CYP11A1, CYP21A2, CYP4F12, CYS1, DAB2IP, DGAT1, DLST, DNM2, EGF, ENTPD5, ENTPD6, ENTPD8, EPB41L3, EPCAM, EPHX1, EPN1, EPS8L2, EPS8L3, ERBB3, ESRRA, FABP1,
FAM120A, FBRS, FCGBP, FOSL2, GAA, GAK, GANAB, GATM, GNA11, GNS, GPA33, GPT, GRINA, H6PD, HDLBP, HNF4A, HSD11B2, INF2, INPPL1, INTS1, KCNJ1, KCNJ16, KCNQ1, KHNYN, KIAA2013,
KIF13B, KIF1C, KL, KNG1, KRT20, LAMB2, LAMP1, LGALS4, LRP5, MAOA, MAPKAPK2, MGAT4B, MINK1, MISP, MLEC, MOGAT2, MOGS, MST1L, MVP, MYH14, MYO1C, MYO1D, NAGLU, NAT8, NBL1,
NFE2L1, NHERF4, NHSL3, NR1H4, NR1I2, NR5A1, NUCB1, NUMA1, OGDH, P4HB, PACSIN2, PBLD, PCK1, PCK2, PDXK, PHGR1, PKHD1, PLCB3, PLXNB2, PNPLA6, POR, PPP1R12C, PRR15L, PTGER3, PTH1R,
PTPN23, PTPRH, RAB5B, RAB5C, RAP1GAP, RBM47, RRBP1, RUSF1, SCAF1, SCARB1, SDF4, SEC16B, SELENOP, SH3GLB2, SLC12A1, SLC12A7, SLC22A12, SLC22A6, SLC22A8, SLC34A1, SLC38A10, SLC39A5, SLC39A7, SLC4A2, SLC60A1,
SLC9A3, ST14, TAOK2, TBC1D9B, TFCP2L1, TGOLN2, TJP3, TMBIM1, TMEM127, TMEM259, TMEM37, TMEM54, TMEM63B, TMEM72, TMT1A, TNS2, TNS3, TOM1L2, TPCN1, UMOD, UPF1, WDTC1, ZC3H7B, ZDHHC5, ZSWIM8
